TSO1 binding targets
Arabidopsis thaliana, Plant Cistrome DAP-seq (O'Malley et al. 2016)

Family: CPP
Product: Tesmin/TSO1-like CXC domain-containing protein
GEO sample: GSM1925277
Assay: DAP-seq on native, methylated leaf genomic DNA
Peaks: 272
Target rule: peak summit from 1,000 bp upstream to 200 bp downstream of the gene start

Genes with a peak near their start (115):
CRCK2, EME1B, APS4, BUB3.1, AT5G35375, MYB77, AT5G48655, AT5G44530, AT3G56880, AT5G49448, AT1G03210, AT2G16340, SOS2, AT1G29640, AT5G49700, AT1G80450, AT1G20735, AT2G13665, AT3G29255, AT2G07687, VIM4, AT1G13607, AT5G35370, AT5G49690, AT4G19500,
AT2G06020, AT1G57760, SK20, VGDH1, LHCA4, AT4G24950, AT1G56415, AT3G20590, AT2G21930, AT5G38940, GLX2-5, AT1G43610, RHB1A, ARD4, AT3G48209, AT2G42100, AT3G24530, AT1G36060, AT2G05590, AT5G22170, HCF164, AT4G07380, AT2G30120, UGT71D1, WIP3,
AT3G29636, NAC13, AT5G25820, AT4G11770, AT3G41979, AT1G70900, AT5G40981, GRF3, AT2G01023, AT1G51320, AT5G43930, IWS1, COBL10, GTB1, KRP2, GLC, AT1G52110, AT4G09810, AT3G03280, SEC3B, AT5G66658, APS2, SAP7, AT2G08986, AT3G30247,
AT4G37210, AT5G44520, APRR4, MYB112, AT3G45850, AT3G04850, SK1, AT4G18380, BLH11, MPK14, emb1129, AT1G44820, AT2G24330, CER4, JAL22, AT1G66530, LEJ2, DiT2.2, AT1G57775, EDA32, AT1G43900, AT3G03272, AT1G23037, AT5G42720, AT4G00755,
AT2G44581, AT5G61180, AT4G09775, AT1G59535, CLH2, AT4G00955, CTF2B, KINESIN-13A, AT3G04854, DPBF2, bZIP1, AT4G09770, AT1G49260, GONST1, TPPD
